Abnormal atrioventricular valve physiology
Homo sapiens, Human Phenotype Ontology gene annotations

Any functional defect of the mitral or tricuspid valve.

Identifier: HP:0031650
Parent terms: is a Abnormal heart valve physiology
Child terms with annotated genes: Abnormal mitral valve physiology (194); Abnormal tricuspid valve physiology (86); Atrioventricular valve regurgitation (217)

Genes with this phenotype in their diseases (1):
- GNPTAB (N-acetylglucosamine-1-phosphate transferase subunits alpha and beta): Mucolipidosis type II (ORPHA:576, very frequent)

Further genes annotated to more specific terms (230):
ABCC6, ABCG5, ABCG8, ACTC1, ADA2, ADAMTS10, ADAMTS17, ADAMTS19, ADAMTSL2, ADNP, AGA, AGR2, AHDC1, AIP, AKT3, ALDH18A1, ALG9, ALPK3, ANKRD11, APOB, ARHGAP19, ARL6, ARSB, ATP6AP1, ATP6V1E1,
ATRX, B3GALT6, BAG3, BANF1, BAZ1B, BCL11A, BUD13, BUD23, C4A, CBL, CCND2, CCR1, CDH2, CHST14, CHST3, CITED2, CLIC2, CLIP2, COA6, COL1A1, COL1A2, COL5A1, COL5A2, COX6B1, COX7B,
CRYAB, CSGALNACT1, CTCF, DCHS1, DLL4, DNAJC30, DNMT3A, DOHH, DSE, DST, DTNA, DVL3, DZIP1, EFEMP2, EIF4H, ELN, ERAP1, ERI1, ESAM, EXOSC5, FAS, FBLN5, FBN1, FBN2, FHL1,
FHOD3, FKBP14, FKBP6, FLNA, FLNC, FNIP1, G6PC3, GATA4, GATA6, GBA1, GJA1, GLA, GLB1, GNS, GON4L, GPR101, GTF2I, GTF2IRD1, GTF2IRD2, HAAO, HADHA, HADHB, HCCS, HEPHL1, HEXB,
HGD, HLA-B, HYAL2, IDUA, IFNGR1, IFT56, IL10, IL12A, IL12A-AS1, IL23R, IL6ST, IPO8, IRX5, KDM2B, KDM6B, KIF20A, KLHL24, KLRC4, LDB3, LDLR, LDLRAP1, LIMK1, LMNA, LMOD2, LOX,
LRPPRC, LTBP2, LTBP3, LZTR1, MAN2B1, MAP3K7, MAPK1, MCTP2, MED16, MEFV, MEGF8, METTL27, MLXIPL, MTX2, MYCN, MYH6, MYH7, MYL2, MYPN, MYSM1, NCAPG2, NCF1, NDUFB11, NEK1, NEXN,
NF1, NKAP, NKX2-5, NONO, NOTCH1, NOTCH2, NRAP, NSD1, PCSK9, PDSS1, PEX2, PIK3R2, PKD1, PLD1, POLG, PPP1CB, PPP1R13L, PRDM16, PRG4, PRKAR1A, PTBP1, PYROXD1, RAD21, RAF1, REL,
RFC2, RIT1, RNF2, RPL3L, RPL5, RPS19, RPS6KA3, RSPRY1, SCN4A, SCN5A, SDHD, SGO1, SKI, SLC22A5, SLC25A24, SLC31A1, SMAD2, SMAD3, SMAD6, SOX5, SPEG, STAT4, STX1A, SYT2, TAFAZZIN,
TBL2, TBX20, TBX5, TGFB2, TGFB3, TGFBR1, TGFBR2, THSD1, TLL1, TLR4, TLR7, TMEM270, TNNC2, TNNI3, TNNT2, TPM1, TWNK, TXNDC15, UBAC2, UBE2A, VPS33A, VPS37D, WBP4, WDR37, XPO1,
XYLT1, XYLT2, ZIC3, ZMPSTE24, ZNF148
